# UUCCCCC

Organism: Homo sapiens
Source: miEAA, miRBase Seed family mature

microRNAs (1):
- hsa-miR-3679-3p
